Organism: Homo sapiens
Source: ChEA3 tissue library, pancreas
Content: genes co-expressed with the factor in samples of this tissue

Co-expressed genes (300):
ADAM6, SPPL2C, RP11-546B8.6, GPR139, CABP2, ST8SIA1, PPP1R26P3, SAPCD2P1, FAM90A12, ELK1P1, GDF2, RP11-19P22.7, GAS2L1P1, GRAMD4P1, CICP19, FAM8A2P, FAM231A, KRTAP10-5, DMRTB1, RP11-554D14.1, RP11-775L16.1, RP11-56P9.10, HDGFL1, LELP1, RP11-285M22.2,
AC010141.6, DUX4L4, BLTP3A, OTP, SAPCD2P4, TSPY2, DUX4L19, CLEC18C, GSG1L, DUX4L16, RP11-358N4.3, CSKMT, FLYWCH1P1, AC118758.1, GU182352.1, FAM90A10, ANHX, NPAP1P6, GPR31, MICA, RP11-583F24.4, USP17L9P, AC005034.2, PRM2, AC103564.6,
NUGGC, MS4A4E, DUX4L46, PTCH2, TBPL2, POM121L12, MFRP, MYOD1, DUX4L26, RP11-536C10.14, RP11-81M19.1, RP11-74K11.1, SACK1A, SPATA31D4, CNTN2, CTC1, SOX14, TMEM107, GARIN3, NANOS2, CICP4, FOXN4, DUX4L33, ELOA2, RP11-483E23.4,
TSPY1, RP11-313I2.5, CICP26, AC009299.4, PATE2, RP11-822E23.5, CICP20, BBS5, MAPK9, KRTAP10-9, RP11-368M16.10, RILPL2, FAM197Y8, MAS1LP1, GTF2IP13, RP11-107P7.6, DUX4L18, ABHD17AP7, ADCY9, NPAP1P7, FOXN1, LPAL2, TAF1D, DUX4L17, FEM1A,
RP11-52B19.8, AMDHD1, NKAIN1P1, ST6GALNAC2P1, NDUFB1, ACTL7B, REXO1L8P, CHAT, RIMBP3, RP11-395C17.1, CLEC18A, STARP1, LRRTM4, DRD5P2, AC008132.13, RP5-947P14.2, SPAG11A, BCAR1P1, REXO1L2P, FAM90A24, KRT3, FAM90A23, CNN2P7, RP11-766F14.2, SLC22A12,
SLC7A15P, RP11-564C4.4, RP11-15B24.3, FCGR2A, ZIC4, DNM1P34, PRAMEF30P, RP11-69H7.2, SUCLG2P4, LRTM2, UBQLN4P2, KRT71, DNAJB8, FAM197Y1P, ZNF705G, MED9, KRTAP2-1, RP11-419C19.1, AQP7, RP11-10O17.1, NPAP1P4, OPN4, FYB2, CKBP1, OSBPL10,
OTOG, MTCO1P1, AC114783.1, REXO1L3P, DNM1P51, AC007322.7, RP3-359N14.1, HTR3D, LYZL6, REXO1L1P, ADAMTS7P1, CICP1, MED15P1, ASB10, LINC02898, OR2H1, KNCN, DUX4L45, PPP1R26P5, GRAMD4P4, CLXN, ROCK1P1, CES3, SPATA31E2P, MRGPRX4,
RP11-823P9.3, SLC22A20P, OR2W5, OR1I1, OR2T7, CHRNA4, OR4S1, OR2T5, RP11-794P6.2, BX004987.1, TRO, TLX2, OR4B1, PLA2G2F, CICP11, VSX2, C12orf60, GOLGA8DP, AC007322.3, CTD-2302A16.2, TMEM132E, DUX4L8, TSSC2, KRT77, CICP8,
CAPS2, TTI2, RP11-536C10.21, CLEC4E, KIR3DX1, OR4M1, AC009947.2, OTOF, GAPDHP53, BSNDP4, BCRP2, VENTXP5, RP5-862K6.4, RAX, MOXD2P, POTEB3, OR2M3, SPDYE15, CDH8, CABP1, TPRX2, SAMD13, SCAND3, SLC38A9, SRRM4,
PNMA8B, ELOA3P, METTL21A, KRT84, SHANK1, TTTY25P, NOBOX, FEM1AP3, SLC14A2, CSHL1, TBC1D29P, PWWP2AP1, MAGED4, OR11A1, SKOR2, USP17L2, PLCG2, ADH4, AC007322.1, DLGAP2, LRIT1, GADL1, DUX4L32, C4BPB, OR4C48P,
CT476828.20, OPN1LW, TMEM235, C1QTNF9, RP11-347H15.6, OR2M1P, BIN2P2, FEM1AP2, RP11-74M13.4, VN1R4, OR4D11, OR4K3, TTC7B, ZAN, LILRB5, ELOA3DP, SIRPB1, DNAH11, ARL10, RP5-1128N12.2, AC105342.1, FOXI2, VPREB1, AC130709.1, PHKG1P1,
RP11-427G18.1, SPATA31D5P, FAM182B, PPY2P, FAM166AP10, KLF8, KLK3, EIF4A2, TOR1AIP2, HJV, RP11-763B22.7, RP11-432M8.5, AC079355.1, RP11-232A1.2, PRMT8, CSPG4P10, RP11-24M17.5, TMCC1P1, NTRK3, S1PR3, CCDC140, RP11-192H23.4, FAM27E3, USP17L23, FECHP1

Transcription factor: EVX2 (even-skipped homeobox 2)
